Gene set: SK-MEL-30
Species: Homo sapiens
Database: Harmonizome dataset COSMIC Cell Line Gene CNV Profiles
Description: Human melanoma derived from tumor tissue (subcutis metastasis) of a 67-year-old Caucasian man with malignant melanoma in 1975. (BRENDA Tissue and Enzyme Source Ontology, BTO_0002133)
Set type: cell line
Association: gene-cell line associations by copy number variation of gene across cell lines
Measurement: copy number variation by microarray

Low copy number (3):
ZNF415, ZNF160, BTNL3
